Organism: Aspergillus nidulans FGSC A4
Source: Gene Ontology annotations
Aspect: molecular function
Evidence codes: IBA biological aspect of ancestor; IEA electronic annotation

Genes annotated directly (3):
- ANIA_07194: enables, IBA
- ANIA_00024 (zinc-binding dehydrogenase): enables, IBA
- nfr1 (protein aifA): enables, IBA

Genes annotated directly: enables, IEA (20):
- ANIA_01030 (zinc-binding alcohol dehydrogenase family protein)
- ANIA_01312 (zinc-binding alcohol dehydrogenase family protein)
- ANIA_02414 (protein ndiD)
- ANIA_02559 (zinc-binding alcohol dehydrogenase family protein)
- ANIA_03339 (zinc-binding alcohol dehydrogenase family protein)
- ANIA_03697 (uncharacterized protein)
- ANIA_03995 (zinc-binding alcohol dehydrogenase family protein)
- ANIA_04288
- ANIA_05257 (zinc-binding alcohol dehydrogenase family protein)
- ANIA_05354 (zinc-binding alcohol dehydrogenase family protein)
- ANIA_05703 (NuoI/complex I 23 kDa subunit family protein)
- ANIA_08330 (zinc-binding alcohol dehydrogenase family protein)
- ANIA_10229 (complex I 30 kDa subunit family protein)
- ANIA_11094 (zinc-binding alcohol dehydrogenase family protein)
- ANID_20000
- apdC
- cipB
- cox15 (cytochrome c oxidase assembly protein cox15)
- orsE
- tah18 (NAPDH-dependent diflavin reductase)

Further genes annotated to more specific terms (51):
- ANIA_00158
- ANIA_00330
- ANIA_01094 (NADH-ubiquinone reductase (H(+)-translocating) ndiF)
- ANIA_01677 (putative short chain dehydrogenase)
- ANIA_01752 (sulfite reductase subunit alpha)
- ANIA_01831
- ANIA_01882
- ANIA_02042 (FAD binding domain protein)
- ANIA_02177
- ANIA_02706 (putative cytochrome CYP56B1)
- ANIA_03312 (uncharacterized protein)
- ANIA_04145 (uncharacterized protein)
- ANIA_04297 (NuoB/complex I 20 kDa subunit family protein)
- ANIA_05017 (uncharacterized protein)
- ANIA_05109 (aldo/keto reductase)
- ANIA_05228 (alkene reductase)
- ANIA_05457 (protein noxA)
- ANIA_05547 (uncharacterized protein)
- ANIA_05557
- ANIA_05629
- ANIA_05838
- ANIA_06077 (complex I 24 kDa subunit family protein)
- ANIA_06386 (cytochrome b5 reductase family protein)
- ANIA_06753
- ANIA_06835 (protein CYP505A8)
- ANIA_07500 (NADH-ubiquinone reductase (H(+)-translocating) ndeA)
- ANIA_07590
- ANIA_08004 (protein CYP541B1)
- ANIA_08110 (uncharacterized protein)
- ANIA_08113 (uncharacterized protein)
- ANIA_08360
- ANIA_08815 (aromatic alcohol reductase)
- ANIA_08819 (putative carbonyl reductase)
- ANIA_08920 (uncharacterized protein)
- ANIA_09044 (uncharacterized protein)
- ANIA_09345 (alkene reductase)
- ANIA_09357
- ANIA_10571 (uncharacterized protein)
- ANIA_10660
- ANIA_11251 (NuoB/complex I 20 kDa subunit family protein)
- ANID_20001
- ANID_20002
- ANID_20007
- ANID_20008
- ANID_20011
- ANID_20018
- cbr1
- cprA (NADPH--hemoprotein reductase cprA)
- hxnT
- mcr1
- pst2

GO term: oxidoreductase activity, acting on NAD(P)H
Catalysis of an oxidation-reduction (redox) reaction in which NADH or NADPH acts as a hydrogen or electron donor and reduces a hydrogen or electron acceptor.
Identifier: GO:0016651
Parent terms: is a oxidoreductase activity
Child terms with annotated genes: NADH dehydrogenase activity (19); NADPH dehydrogenase activity (18); oxidoreductase activity, acting on NAD(P)H as acceptor (1); oxidoreductase activity, acting on NAD(P)H, heme protein as acceptor (11); oxidoreductase activity, acting on NAD(P)H, quinone or similar compound as acceptor (27); oxidoreductase activity, acting on NAD(P)H, oxygen as acceptor (14)
